ichthyosis, leukocyte vacuoles, alopecia, and sclerosing cholangitis
Rattus norvegicus, Rat Genome Database disease ontology annotations

Identifier: DOID:9007711
Synonyms: CLDN1-RELATED CONDITION; Ichthyosis-Sclerosing Cholangitis Syndrome; ILVASC; Neonatal Ichthyosis-Sclerosing Cholangitis Syndrome; Nisch syndrome
Parent terms: is a sclerosing cholangitis; is a ichthyosis; is a syndrome; is a leukocyte disease; is a alopecia
Evidence codes: ISO sequence orthology

Genes annotated directly (1):
- Cldn1 (claudin 1): ISO from CTD; ISO from OMIM; ISO PMID:15521008
